Organism: Homo sapiens
Source: miEAA, NPInter mature

microRNAs (3):
hsa-miR-3666, hsa-miR-487a-3p, hsa-miR-154-3p

microRNA set: NONHSAG001935
